Gene list: PMC8892029-mmc1.xlsx-Shared Up-283 Common Elements In Rup Aup And Oup
Species: Homo sapiens
Database: Enrichr library Rummagene signatures
Study: PMC8892029
Set type: gene sets mined from supplementary tables of open-access papers
Resource: https://rummagene.com/

Labelled up (282):
RHOD, MGAT5, TXN, FLNC, ARHGEF2, POU2F2, ATAD1, PLXNA1, PYGB, GDNF, TRIB3, PPIF, MEIS3P1, PACS2, TM6SF1, MXI1, TGIF1, XYLT1, KLF11, PLCD3, MKNK2, RGMB, ETS1, APOL6, ZNRF3,
PLK2, AMIGO2, MYO1B, ALDH2, TMTC1, SLC1A5, MAFG, PRNP, OSCAR, UPP1, KCNG1, USP53, MEIS3P2, IER3, PXDC1, CLIP4, AIFM2, NCK2, MT1X, FTH1, PGAP6, QSOX1, SGK1, KLF13, HERPUD1,
ADM2, PTPRM, ARL8A, CSTA, PDGFA, PAWR, COL6A3, MAFF, BHLHE40, TMEM41B, AKR1C2, ZFAND5, RNF41, TOLLIP, LATS2, NDRG1, SARS1, RPL12, SERPINE1, ANKRD27, NUAK1, NARS1, PPP1R2P1, LARP6, UQCC5,
GDF15, TSC22D3, VASP, MEIS3, MSC, ATF4, RELB, SLC22A15, DNASE2, SLC7A5, PFDN2, SEL1L3, AGTRAP, SESN2, CPNE7, MT2A, TMEM43, CDH13, TMEM267, FBLIM1, CTDSPL, ABLIM3, NIBAN1, SENP5, FAM180A,
ZNF25, ETV5, PTPRK, SLC1A4, FAM107B, GHITM, MFHAS1, ZNF469, MOCOS, GRIPAP1, SLC30A1, VDR, GPT2, GARS1, AKR1C1, ATP9A, EIF2S2, CEBPG, LONP1, TLK1, EIF4EBP1, KIAA0232, PCK2, TXNRD1, ERFE,
PTPN21, OSMR, CPEB2, FLNB, TTC39C, FTL, HBEGF, CAMKK1, CXCL2, PKD2, CSRNP1, TTC17, NGF, CEBPB, PSAP, ITPR3, COL15A1, TMED4, IQCB1, PSPH, TICAM1, EFR3A, ABCC3, CXCL1, LITAF,
AMFR, RSL24D1, SPATA20, AKR1C4, DEAF1, STC2, ERP29, NTF3, AP1AR, UNC5B, KDM7A, GPCPD1, STX16, LONRF1, AKR1C3, APP, EPRS1, MXD1, MID1IP1, CCND1, NFIL3, CPT1B, MTRES1, NPAS2, CTSB,
SRXN1, LY96, HLX, KLF4, NTM, SLC31A1, DLG1, AKNA, DUSP1, GCNT4, BTF3L4, MTHFD1L, PATL1, RAI14, RFNG, SH3RF1, NCOA7, DUSP6, JDP2, RAPH1, XBP1, ATP10A, LACC1, MAFK, FOXO3,
EXOSC6, IARS1, GRPEL2, ABTB2, STK40, MTHFD2, RCHY1, STK24, SGPL1, ATP10D, ZFP36L1, NFE2L2, VLDLR, ITGA6, SBF1, DUSP14, SLC3A2, ASNS, PPP1R2B, DGKH, NIPA1, NEDD9, PMAIP1, CCDC9B, YARS1,
KRT33A, NIPAL3, SYBU, FADS3, CXCL3, TERF2, MORN4, TMEM59L, SLC39A14, TNFRSF11B, SHMT2, PSAT1, TPBG, PLK3, PPP1R2, LSM8, CDYL, CAMTA2, MEX3C, SLC38A1, TRIM56, RPS6KA2, PTPRF, DKK3, DCLK2,
SLC20A2, UNKL, LOXL2, PLXNA2, PGM2L1, SLC41A1, SLC7A11, LAMC1, UBASH3B, TIMP1, HK2, GPC1, RPL13A, NUPR1, TARS1, ZFAND3, GCLM, AGAP1, CMTM4, HIPK2, DDIT4, PVR, CLCF1, NNMT, TUBE1,
NFE2L1, PTX3, WARS1, SIAH2, ASB1, KLF5, TRIB1
